GO Biological Process Annotations 2015
Organism: Homo sapiens
Source: Harmonizome

## trna 3'-terminal cca addition
Post-transcriptional addition of the terminal 3' CCA sequence to a tRNA which does not encode this sequence within the primary transcript. CCA addition proceeds by the sequential addition of CTP, CTP, and then ATP to the 3' end of the tRNA, yielding a diphosphate with each nucleotide addition. (Gene Ontology, GO_0001680)
Genes: TRNT1

## detection of fungus
The series of events in which a stimulus from a fungus is received and converted into a molecular signal. (Gene Ontology, GO_0016046)
Genes: TLR4

## macromolecule depalmitoylation
The removal of palymitoyl groups from a macromolecule. (Gene Ontology, GO_0098734)
Genes: LYPLA1, LYPLAL1, PPT1, PPT2

## l-xylitol catabolic process
The chemical reactions and pathways resulting in the breakdown of L-xylitol, a five-carbon sugar alcohol derived from xylose by reduction of the carbonyl group. (Gene Ontology, GO_0051160)
Genes: SORD

## negative regulation of mitochondrial fusion
Any process that decreases the frequency, rate or extent of merging of two or more mitochondria within a cell to form a single compartment. (Gene Ontology, GO_0010637)
Genes: BNIP3, MUL1, OMA1, PRKN, VAT1

## geranyl diphosphate biosynthetic process
The chemical reactions and pathways resulting in the formation of geranyl diphosphate. (Gene Ontology, GO_0033384)
Genes: FDPS, GGPS1

## growth of symbiont in host
The increase in size or mass of an organism, occurring within the cells or tissues of the host organism. This may (but not necessarily) include a filamentous growth form, and also can include secretion of proteases and lipases to break down host tissue. The host is defined as the larger of the organisms involved in a symbiotic interaction. (Gene Ontology, GO_0044117)
Genes: PGLYRP1, PGLYRP2, PGLYRP3, PGLYRP4

## noradrenergic neuron differentiation
The process in which a relatively unspecialized cell acquires specialized features of an noradrenergic neuron, a neuron that secretes noradrenaline. (Gene Ontology, GO_0003357)
Genes: HAND2, PHOX2A, PHOX2B, SOX11, SOX4

## protein polyglycylation
The addition of glycyl units covalently bound to the gamma carboxyl group peptidyl-glutamic acid. (Gene Ontology, GO_0018094)
Genes: TTLL10, TTLL3

## t-helper 1 cell differentiation
The process in which a relatively unspecialized T cell acquires the specialized features of a T-helper 1 (Th1) cell. A Th1 cell is a CD4-positive, alpha-beta T cell that has the phenotype T-bet-positive and produces interferon-gamma. (Gene Ontology, GO_0045063)
Genes: IL18R1, LEF1, RELB, SEMA4A

## l-histidine transport
The directed movement of a L-histidine into, out of or within a cell, or between cells, by means of some agent such as a transporter or pore. (Gene Ontology, GO_1902024)
Genes: SLC15A4, SLC38A3, SLC38A7

## synapse maturation
The process that organizes a synapse so that it attains its fully functional state. Synaptic maturation plays a critical role in the establishment of effective synaptic connections in early development. (Gene Ontology, GO_0060074)
Genes: PALM, PTEN, SEZ6, SEZ6L, SHANK1

## ral protein signal transduction
A series of molecular signals within the cell that are mediated by a member of the Ral family of proteins switching to a GTP-bound active state. (Gene Ontology, GO_0032484)
Genes: RALGAPB

## nitric oxide-cgmp-mediated signaling pathway
Any intracellular signal transduction in which the signal is passed on within the cell by nitric oxide (NO) activating soluble guanylyl cyclase (sGC). Includes synthesis of nitric oxide, guanylyl cyclase activity, and downstream effectors that further transmit the signal within the cell following activation by cGMP. (Gene Ontology, GO_0038060)
Genes: KCNC2

## carotid body glomus cell differentiation
The process in which a relatively unspecialized cell acquires specialized structural and/or functional features of a glomus cell of the carotid body. The carotid body is a specialized chemosensory organ that helps respond to hypoxia. (Gene Ontology, GO_0061103)
Genes: ASCL1

## response to nitrogen dioxide
Any process that results in a change in state or activity of a cell or an organism (in terms of movement, secretion, enzyme production, gene expression, etc.) as a result of a nitrogen dioxide (NO2) stimulus. (Gene Ontology, GO_0035713)
Genes: TNFSF4

## telomere localization
Any process in which a telomere is transported to, and/or maintained in, a specific location. (Gene Ontology, GO_0034397)
Genes: TERB1

## pronuclear fusion
The merging of two pronuclei in a fertilized egg to fuse and produce a single zygotic genome. (Gene Ontology, GO_0007344)
Genes: CDK1

## peptidyl-lysine modification to peptidyl-hypusine
The modification of peptidyl-lysine to form hypusine, peptidyl-N6-(4-amino-2-hydroxybutyl)-L-lysine. (Gene Ontology, GO_0008612)
Genes: DHPS, DOHH, EIF5A, EIF5A2

## regulation of oligodendrocyte progenitor proliferation
Any process that modulates the frequency, rate or extent of oligodendrocyte progenitor proliferation. (Gene Ontology, GO_0070445)
Genes: ADCYAP1, LYN, PTPRZ1, SIRT2

## histidine catabolic process
The chemical reactions and pathways resulting in the breakdown of histidine, 2-amino-3-(1H-imidazol-4-yl)propanoic acid. (Gene Ontology, GO_0006548)
Genes: AMDHD1, FTCD, HAL, HDC, UROC1

## cellular response to cocaine
Any process that results in a change in state or activity of a cell (in terms of movement, secretion, enzyme production, gene expression, etc.) as a result of a cocaine stimulus. Cocaine is a crystalline alkaloid obtained from the leaves of the coca plant. (Gene Ontology, GO_0071314)
Genes: CRH, CRHBP

## aspartate biosynthetic process
The chemical reactions and pathways resulting in the formation of aspartate, the anion derived from aspartic acid, 2-aminobutanedioic acid. (Gene Ontology, GO_0006532)
Genes: GOT1, GOT2

## menaquinone biosynthetic process
The chemical reactions and pathways resulting in the formation of any of the menaquinones. Structurally, menaquinones consist of a methylated naphthoquinone ring structure and side chains composed of a variable number of unsaturated isoprenoid residues. Menaquinones that have vitamin K activity and are known as vitamin K2. (Gene Ontology, GO_0009234)
Genes: UBIAD1

## response to chromate
Any process that results in a change in state or activity of a cell or an organism (in terms of movement, secretion, enzyme production, gene expression, etc.) as a result of a chromate stimulus. (Gene Ontology, GO_0046687)
Genes: BAD, SERPINA1

## negative regulation of glutamine transport
Any process that stops, prevents or reduces the frequency, rate or extent of glutamine transport. (Gene Ontology, GO_2000486)
Genes: LEP

## regulation of macrophage tolerance induction
Any process that modulates the frequency, rate, or extent of B cell tolerance induction. (Gene Ontology, GO_0010932)
Genes: IRAK3

## glycolipid transport
The directed movement of glycolipids, compounds containing (usually) 1-4 linked monosaccharide residues joined by a glycosyl linkage to a lipid, into, out of or within a cell, or between cells, by means of some agent such as a transporter or pore. (Gene Ontology, GO_0046836)
Genes: CPTP, GLTP, NPC2, PLEKHA8, RFT1

## regulation of mesenchymal stem cell differentiation
Any process that modulates the frequency, rate or extent of mesenchymal stem cell differentiation. (Gene Ontology, GO_2000739)
Genes: LTBP3, PDGFRA, REST, SOX5, SOX6, SOX9

## fever generation
The heat generation process that results in a rise in body temperature above the normal, often as a response to infection. (Gene Ontology, GO_0001660)
Genes: IL1A, IL1B, IL1RN, PTGER3

